GO term: O-fucosylpeptide 3-beta-N-acetylglucosaminyltransferase activity
Species: Gallus gallus
Database: Gene Ontology annotations
Description: Catalysis of the transfer of a beta-D-GlcNAc residue from UDP-D-GlcNAc to the fucose residue of a fucosylated protein acceptor.
Identifier: GO:0033829
Parent terms: is a acetylglucosaminyltransferase activity
Aspect: molecular function
Evidence codes: IBA biological aspect of ancestor; IEA electronic annotation; ISS sequence or structural similarity

Genes annotated directly (3):
- LFNG (LFNG O-fucosylpeptide 3-beta-N-acetylglucosaminyltransferase): enables, IEA; ISS; IBA
- MFNG (MFNG O-fucosylpeptide 3-beta-N-acetylglucosaminyltransferase): enables, IEA; IBA
- RFNG (RFNG O-fucosylpeptide 3-beta-N-acetylglucosaminyltransferase): enables, IEA; IBA; ISS
